Set: BIOCARTA_IGF1R_PATHWAY
Species: Mus musculus
Database: MSigDB 2026.2.Mm, BioCarta pathways
Description: Multiple antiapoptotic pathways from IGF-1R signaling lead to BAD phosphorylation. IGF-1R, the type 1 receptor for insulin-like growth factor, mediates cell survival and growth in response to its ligands IGF-1 and IGF-2. This tyrosine kinase receptor is widely expressed in many cell types and is a key mediator of growth. Overexpression or activation of IGF-1R may be involved in the proliferation of transformed cells, making inhibition of IGF-1R signaling a strategy for the development of cancer drugs. IGF-1R activates three signaling pathways that converge to phosphorylate BAD protein and block apoptosis. The first pathway activated by IGF-1R stimulates PI3-kinase and the AKT pathway to phosphorylate BAD and block apoptosis. A second pathway activated by IGF-1R involves ras mediated activation of the map kinase pathway to block apoptosis. A third pathway involves interaction of raf with mitochondria in response to IGF-1R activation. The convergence of these pathways to block apoptosis may enhance the IGF-1R response.

Members (22):
- Map2k1 (mitogen-activated protein kinase kinase 1)
- Prkacb (protein kinase, cAMP dependent, catalytic, beta)
- Akt1 (Akt serine/threonine kinase 1)
- Rps6ka1 (ribosomal protein S6 kinase A1)
- Prkar2a (protein kinase, cAMP dependent regulatory, type II alpha)
- Prkar1a (protein kinase, cAMP dependent regulatory, type I, alpha)
- Irs1 (insulin receptor substrate 1)
- Grb2 (growth factor receptor bound protein 2)
- Bad (BCL2-associated agonist of cell death)
- Mapk3 (mitogen-activated protein kinase 3)
- Hras (Hras proto-oncogene, GTPase)
- Sos1 (SOS Ras/Rac guanine nucleotide exchange factor 1)
- Mapk1 (mitogen-activated protein kinase 1)
- Ywhah (tyrosine 3-monooxygenase/tryptophan 5-monooxygenase activation protein, eta polypeptide)
- Adcy1 (adenylate cyclase 1)
- Pik3r1 (phosphoinositide-3-kinase regulatory subunit 1)
- Prkar2b (protein kinase, cAMP dependent regulatory, type II beta)
- Igf1r (insulin-like growth factor I receptor)
- Prkar1b (protein kinase, cAMP dependent regulatory, type I beta)
- Raf1 (Raf1 proto-oncogene, serine/threonine kinase)
- Pik3ca (phosphatidylinositol-4,5-bisphosphate 3-kinase catalytic subunit alpha)
- Shc1 (src homology 2 domain-containing transforming protein C1)
